CA3 pyramidal cell dendrite
Rattus norvegicus, Gene Ontology annotations

A dendrite of a hippocampal CA3 pyramidal cell.

Identifier: GO:0097442
Parent terms: is a dendrite
Aspect: cellular component
Evidence codes: IEA electronic annotation; ISO sequence orthology

Genes annotated directly (3):
- Map2 (microtubule-associated protein 2): located in, ISO
- Slc4a10 (solute carrier family 4 member 10): located in, IEA; ISO
- Tnn (tenascin N): located in, ISO
